Gene set: cd69
Species: Homo sapiens
Database: Harmonizome dataset GeneRIF Biological Term Annotations
Description: CD69 molecule. This gene encodes a member of the calcium dependent lectin superfamily of type II transmembrane receptors. Expression of the encoded protein is induced upon activation of T lymphocytes, and may play a role in proliferation. Furthermore, the protein may act to transmit signals in natural killer cells and platelets. [provided by RefSeq, Aug 2011] (NCBI Entrez Gene Database, 969)
Set type: biological term
Association: gene-biological term associations from literature-supported statements describing functions of genes
Measurement: association by literature curation

Genes (23):
ABL1 CALR CD4 CD40LG CD69 CXCL8 CXCR6 FCER1A FDPS HLA-B IDO1 IL2RA IL3 ITGA4 KLRB1 LGALS1 MAPK7 MUC1 PLA2G2A PRL S100A9 TGFB1 TNFSF11
